Organism: Rattus norvegicus
Source: PathWhiz, Enrichment Map gene sets
Note: members projected from human orthologs

Genes (10):
Pik3c3, Inppl1, Zfyve16, Plce1, Pik3cd, Prex1, Inpp5f, Ptpmt1, Pik3r4, Vac14

Pathway: Inositol Metabolism
Identifier: PW064607
